Organism: Homo sapiens
Source: Enrichr library BioPlex 2017
Set type: proteins that physically interact with the named protein or belong to its complex
Resource: http://bioplex.hms.harvard.edu/

Genes (17):
SLC9A6, ALDH3B2, IREB2, FMN2, TNFRSF10A, WDR73, NUP155, PIK3R3, CHIT1, PPM1A, TARS3, USP32, UBA6, OBSL1, ALG3, DMWD, SELENOT

Gene list: ALDH3B1
